Relations of Homo sapiens CPT2 in curated interaction databases, through Pathway Commons

CPT2 interacts with ACSM5 (BioGRID) [PMID 33961781]; AK4 (BioGRID) [PMID 33961781]; ALDH7A1 (BioGRID) [PMID 26344197]; AMACR (BioGRID) [PMID 33961781]; APLNR (IntAct/BioGRID) [PMID 28514442]; ARG2 (BioGRID) [PMID 26186194]; ARHGEF26 (IntAct/BioGRID) [PMID 26186194, 28514442]; ATF6B (BioGRID) [PMID 26186194]; ATP1B1 (BioGRID) [PMID 26344197]; ATP1B3 (BioGRID) [PMID 26344197]; ATP5F1D (IntAct/BioGRID) [PMID 28514442, 33961781]; ATP5MG (BioGRID) [PMID 26344197]; BAP1 (BioGRID) [PMID 35446349]; C15orf48 (BioGRID) [PMID 27499296]; CLPP (BioGRID) [PMID 32628020]; COQ8A (BioGRID) [PMID 27499296]; COQ9 (BioGRID) [PMID 27499296]; COX15 (BioGRID) [PMID 32877691]; CYSRT1 (IntAct) [PMID 32296183]; EPHB6 (IntAct/BioGRID) [PMID 35384245]; FAHD1 (IntAct/BioGRID) [PMID 26186194, 28514442, 33961781]; GAPVD1 (BioGRID) [PMID 35831314]; GATD3 (BioGRID) [PMID 32877691]; GCAT (BioGRID) [PMID 33961781]; GNAS (IntAct/BioGRID) [PMID 26186194, 28514442, 33961781].
CPT2 interacts with GPT2 (BioGRID) [PMID 33961781]; GTF3C3 (BioGRID) [PMID 35831314]; HCCS (BioGRID) [PMID 26344197]; HNF4A (BIND) [PMID 14988562]; HSCB (IntAct/BioGRID) [PMID 28380382]; KCTD10 (BioGRID) [PMID 31280863]; KPNA1 (BioGRID) [PMID 35831314]; MAIP1 (BioGRID) [PMID 27499296]; MCL1 (IntAct/BioGRID) [PMID 26186194, 28514442]; MCUR1 (IntAct/BioGRID) [PMID 28514442, 32877691, 33961781]; MRM3 (IntAct/BioGRID) [PMID 28514442, 33961781]; MRPL58 (IntAct/BioGRID) [PMID 20186120]; MTDH (BioGRID) [PMID 22199357]; NDUFA13 (IntAct/BioGRID) [PMID 28514442, 33961781]; NDUFA4 (BioGRID) [PMID 27499296]; NDUFAF8 (BioGRID) [PMID 27499296]; NDUFS3 (BioGRID) [PMID 26186194]; NRP1 (BioGRID) [PMID 34709727]; NUDT13 (BioGRID) [PMID 33961781]; OTX1 (IntAct) [PMID 32296183]; OXLD1 (BioGRID) [PMID 26186194]; PARP1 (BioGRID) [PMID 35013556]; PSMC6 (BioGRID) [PMID 35831314]; PTPMT1 (BioGRID) [PMID 27499296]; QRSL1 (BioGRID) [PMID 33961781].
CPT2 interacts with RAB32 (BioGRID) [PMID 31536960]; SCCPDH (BioGRID) [PMID 26344197]; SLC25A10 (BioGRID) [PMID 33961781]; SLC25A35 (BioGRID) [PMID 33961781]; SMAD4 (BioGRID) [PMID 31932471]; SPRED2 (BioGRID) [PMID 33961781]; SQOR (BioGRID) [PMID 31536960]; SSH3 (BioGRID) [PMID 33961781]; SYVN1 (BioGRID) [PMID 33207079]; TEX101 (IntAct/BioGRID) [PMID 30097533]; TMEM70 (IntAct/BioGRID) [PMID 28514442]; TOMM40 (BioGRID) [PMID 26344197]; TRIM67 (BioGRID) [PMID 36215168]; UQCRQ (BioGRID) [PMID 26344197]; YARS2 (BioGRID) [PMID 33961781].